electron transfer activity (GO:0009055)
Mus musculus, miEAA, GO Annotations indirect mature

microRNAs (26):
mmu-miR-1187 mmu-miR-1198-5p mmu-miR-129-1-3p mmu-miR-129-2-3p mmu-miR-129-5p mmu-miR-136-5p mmu-miR-146a-5p mmu-miR-146b-5p mmu-miR-1892 mmu-miR-1903 mmu-miR-1941-5p mmu-miR-3064-5p mmu-miR-3085-3p mmu-miR-3104-3p mmu-miR-362-5p mmu-miR-450b-3p mmu-miR-466a-5p mmu-miR-466d-5p mmu-miR-466e-5p mmu-miR-466i-5p mmu-miR-466k mmu-miR-466l-5p mmu-miR-466p-5p mmu-miR-511-3p mmu-miR-665-3p
mmu-miR-758-3p
